Relations of Homo sapiens RPSAP55 in curated interaction databases, through Pathway Commons

RPSAP55 interacts with CAND1 (BioGRID) [PMID 21145461]; COPS5 (BioGRID) [PMID 21145461]; CUL1 (BioGRID) [PMID 21145461]; CUL2 (BioGRID) [PMID 21145461]; CUL3 (BioGRID) [PMID 21145461]; CUL5 (BioGRID) [PMID 21145461]; NEDD8 (BioGRID) [PMID 21145461].